# limb epidermis development

Organism: Canis lupus familiaris
Source: Gene Ontology annotations
Aspect: biological process
Evidence codes: IEA electronic annotation

The process whose specific outcome is the progression of the epidermis of the limb over time, from its formation to the mature structure. The limb epidermis is the outer epithelial layer of the limb, it is a complex stratified squamous epithelium.

Genes annotated directly (1):
- KDF1 (keratinocyte differentiation factor 1): involved in, IEA

Identifier: GO:0060887
Parent terms: is a skin epidermis development; part of limb development
